microRNA set: KLHDC8B
Species: Homo sapiens
Database: miEAA, NPInter mature

microRNAs (47):
- hsa-miR-429
- hsa-miR-199b-3p
- hsa-miR-200b-3p
- hsa-miR-128-3p
- hsa-miR-103a-2-5p
- hsa-miR-200c-3p
- hsa-miR-146b-3p
- hsa-miR-196b-3p
- hsa-miR-4292
- hsa-miR-503-5p
- hsa-miR-3174
- hsa-miR-424-3p
- hsa-miR-3183
- hsa-miR-548p
- hsa-miR-4500
- hsa-miR-19b-2-5p
- hsa-miR-199a-3p
- hsa-miR-16-1-3p
- hsa-miR-497-3p
- hsa-miR-4291
- hsa-miR-545-3p
- hsa-miR-449b-3p
- hsa-miR-505-3p
- hsa-miR-107
- hsa-miR-2355-5p
- hsa-miR-339-3p
- hsa-miR-374b-3p
- hsa-miR-6838-5p
- hsa-miR-1294
- hsa-miR-15b-3p
- hsa-miR-33b-3p
- hsa-miR-98-5p
- hsa-miR-3138
- hsa-miR-22-3p
- hsa-miR-532-3p
- hsa-miR-556-3p
- hsa-miR-19b-1-5p
- hsa-miR-19a-3p
- hsa-miR-188-3p
- hsa-miR-15a-3p
- hsa-miR-195-3p
- hsa-miR-3128
- hsa-miR-196a-3p
- hsa-miR-646
- hsa-miR-4323
- hsa-miR-558
- hsa-miR-4458
